Gene set: Cancer Cell Undefined Human
Species: Homo sapiens
Database: Enrichr library CellMarker 2024
Set type: marker genes of a cell type
Resource: http://bio-bigdata.hrbmu.edu.cn/CellMarker/

Genes (18):
- IRF4 (interferon regulatory factor 4)
- CD5 (CD5 molecule)
- PTK7 (protein tyrosine kinase 7 (inactive))
- MPO (myeloperoxidase)
- GFAP (glial fibrillary acidic protein)
- APC (APC regulator of Wnt signaling pathway)
- NCAM1 (neural cell adhesion molecule 1)
- CD8A (CD8 subunit alpha)
- SDC1 (syndecan 1)
- TMOD1 (tropomodulin 1)
- MUC16 (mucin 16, cell surface associated)
- BATF3 (basic leucine zipper ATF-like transcription factor 3)
- ERBB2 (erb-b2 receptor tyrosine kinase 2)
- KLK3 (kallikrein related peptidase 3)
- EPCAM (epithelial cell adhesion molecule)
- TP63 (tumor protein p63)
- MS4A1 (membrane spanning 4-domains A1)
- BCAT2 (branched chain amino acid transaminase 2)
